Cell type: Mitotic fetal germ cell, Fetal gonad (part 1 of 2)
Species: Homo sapiens
Database: CellMarker 2.0
Cell Ontology: CL:0000586
Papers: Single-Cell RNA-Seq Analysis Maps Development of Human Germline Cells and Gonadal Niche Interactions. Cell stem cell 2017 (PMID 28457750)
Tissue: Fetal gonad
Condition: normal

Marker genes (693):
- ABCA1: single-cell sequencing (PMID 28457750)
- ABCF3: single-cell sequencing (PMID 28457750)
- ABHD14B: single-cell sequencing (PMID 28457750)
- ABRACL: single-cell sequencing (PMID 28457750)
- ACADS (acyl-CoA dehydrogenase short chain): single-cell sequencing (PMID 28457750)
- ACE: single-cell sequencing (PMID 28457750)
- ACP5: single-cell sequencing (PMID 28457750)
- ACSL4: single-cell sequencing (PMID 28457750)
- ACTB: single-cell sequencing (PMID 28457750)
- ACTG2: single-cell sequencing (PMID 28457750)
- ACTN1 (actinin alpha 1): single-cell sequencing (PMID 28457750)
- ACTR1A: single-cell sequencing (PMID 28457750)
- ADD2: single-cell sequencing (PMID 28457750)
- ADIPOR1: single-cell sequencing (PMID 28457750)
- AEN: single-cell sequencing (PMID 28457750)
- AK4: single-cell sequencing (PMID 28457750)
- AKAP1: single-cell sequencing (PMID 28457750)
- AKAP12: single-cell sequencing (PMID 28457750)
- AKR1A1: single-cell sequencing (PMID 28457750)
- ALDH4A1: single-cell sequencing (PMID 28457750)
- ALDH7A1: single-cell sequencing (PMID 28457750)
- ALDOA: single-cell sequencing (PMID 28457750)
- ALDOC: single-cell sequencing (PMID 28457750)
- ALKBH4: single-cell sequencing (PMID 28457750)
- ALPG: reported as ALPPL2; single-cell sequencing (PMID 28457750)
- ALPL (alkaline phosphatase, biomineralization associated): single-cell sequencing (PMID 28457750)
- ANKRD2 (ankyrin repeat domain 2): single-cell sequencing (PMID 28457750)
- ANP32A: single-cell sequencing (PMID 28457750)
- ANP32E: single-cell sequencing (PMID 28457750)
- ANXA3: single-cell sequencing (PMID 28457750)
- ANXA6: single-cell sequencing (PMID 28457750)
- AP1G2: single-cell sequencing (PMID 28457750)
- AP2M1: single-cell sequencing (PMID 28457750)
- APBB2: single-cell sequencing (PMID 28457750)
- APEX1: single-cell sequencing (PMID 28457750)
- APOC1: single-cell sequencing (PMID 28457750)
- APOC1P1 (apolipoprotein C1 pseudogene 1): single-cell sequencing (PMID 28457750)
- APOE: single-cell sequencing (PMID 28457750)
- APRT: single-cell sequencing (PMID 28457750)
- AQP3: single-cell sequencing (PMID 28457750)
- ARHGAP1: single-cell sequencing (PMID 28457750)
- ARHGAP28: single-cell sequencing (PMID 28457750)
- ARID5B: single-cell sequencing (PMID 28457750)
- ARPC1B: single-cell sequencing (PMID 28457750)
- ARRB1: single-cell sequencing (PMID 28457750)
- ASH2L: single-cell sequencing (PMID 28457750)
- ASRGL1: single-cell sequencing (PMID 28457750)
- ASS1: single-cell sequencing (PMID 28457750)
- ATG2A: single-cell sequencing (PMID 28457750)
- ATIC: single-cell sequencing (PMID 28457750)
- ATP2A3: single-cell sequencing (PMID 28457750)
- ATP5MC1: reported as ATP5G1; single-cell sequencing (PMID 28457750)
- ATP5MK: reported as USMG5; single-cell sequencing (PMID 28457750)
- ATP6V0A4: single-cell sequencing (PMID 28457750)
- ATP6V1B1: single-cell sequencing (PMID 28457750)
- BABAM2: reported as BRE; single-cell sequencing (PMID 28457750)
- BAX: single-cell sequencing (PMID 28457750)
- BCL7A: single-cell sequencing (PMID 28457750)
- BFAR: single-cell sequencing (PMID 28457750)
- BIN1 (bridging integrator 1): single-cell sequencing (PMID 28457750)
- BLCAP: single-cell sequencing (PMID 28457750)
- BNIP3: single-cell sequencing (PMID 28457750)
- BPHL: single-cell sequencing (PMID 28457750)
- BTF3: single-cell sequencing (PMID 28457750)
- BTF3L4 (basic transcription factor 3 like 4): single-cell sequencing (PMID 28457750)
- BYSL: single-cell sequencing (PMID 28457750)
- C10orf95-AS1: reported as RPARP-AS1; single-cell sequencing (PMID 28457750)
- C14orf119: single-cell sequencing (PMID 28457750)
- C17orf58: single-cell sequencing (PMID 28457750)
- C1GALT1C1: single-cell sequencing (PMID 28457750)
- C1QBP: single-cell sequencing (PMID 28457750)
- C5orf15: single-cell sequencing (PMID 28457750)
- CA2 (carbonic anhydrase 2): single-cell sequencing (PMID 28457750)
- CALD1: single-cell sequencing (PMID 28457750)
- CAMKV: single-cell sequencing (PMID 28457750)
- CAPG (capping actin protein, gelsolin like): single-cell sequencing (PMID 28457750)
- CAPN13: single-cell sequencing (PMID 28457750)
- CAPN5: single-cell sequencing (PMID 28457750)
- CARHSP1: single-cell sequencing (PMID 28457750)
- CASTOR2: reported as GATSL2; single-cell sequencing (PMID 28457750)
- CAVIN1: reported as PTRF; single-cell sequencing (PMID 28457750)
- CBX2: single-cell sequencing (PMID 28457750)
- CCDC144CP: single-cell sequencing (PMID 28457750)
- CCDC85B: single-cell sequencing (PMID 28457750)
- CCPG1: single-cell sequencing (PMID 28457750)
- CD47: single-cell sequencing (PMID 28457750)
- CD63: single-cell sequencing (PMID 28457750)
- CD81: single-cell sequencing (PMID 28457750)
- CD9: single-cell sequencing (PMID 28457750)
- CDC14B: single-cell sequencing (PMID 28457750)
- CDC42EP4: single-cell sequencing (PMID 28457750)
- CDCA4: single-cell sequencing (PMID 28457750)
- CDCA7: single-cell sequencing (PMID 28457750)
- CDH3: single-cell sequencing (PMID 28457750)
- CDK4: single-cell sequencing (PMID 28457750)
- CDO1: single-cell sequencing (PMID 28457750)
- CENPA: single-cell sequencing (PMID 28457750)
- CERS5: single-cell sequencing (PMID 28457750)
- CFLAR: single-cell sequencing (PMID 28457750)
- CHM: single-cell sequencing (PMID 28457750)
- CHMP1B: single-cell sequencing (PMID 28457750)
- CHMP4A: single-cell sequencing (PMID 28457750)
- CHP1: single-cell sequencing (PMID 28457750)
- CHST2: single-cell sequencing (PMID 28457750)
- CKS1B: single-cell sequencing (PMID 28457750)
- CLDN6: single-cell sequencing (PMID 28457750)
- CLDN7: single-cell sequencing (PMID 28457750)
- CLEC4D: single-cell sequencing (PMID 28457750)
- CLIC1: single-cell sequencing (PMID 28457750)
- CLN3 (CLN3 lysosomal/endosomal transmembrane protein, battenin): single-cell sequencing (PMID 28457750)
- CNN2: single-cell sequencing (PMID 28457750)
- CNNM3: single-cell sequencing (PMID 28457750)
- COA4: single-cell sequencing (PMID 28457750)
- COA7: single-cell sequencing (PMID 28457750)
- COL1A2: single-cell sequencing (PMID 28457750)
- COL4A1: single-cell sequencing (PMID 28457750)
- COL4A2: single-cell sequencing (PMID 28457750)
- COMMD10: single-cell sequencing (PMID 28457750)
- CORO1B: single-cell sequencing (PMID 28457750)
- COX8A (cytochrome c oxidase subunit 8A): single-cell sequencing (PMID 28457750)
- CRIP1 (cysteine rich protein 1): single-cell sequencing (PMID 28457750)
- CRIP2: single-cell sequencing (PMID 28457750)
- CRTAP: single-cell sequencing (PMID 28457750)
- CSTB: single-cell sequencing (PMID 28457750)
- CTH: single-cell sequencing (PMID 28457750)
- CTPS1: single-cell sequencing (PMID 28457750)
- CTSA: single-cell sequencing (PMID 28457750)
- CTSC: single-cell sequencing (PMID 28457750)
- CXXC5: single-cell sequencing (PMID 28457750)
- CYCS: single-cell sequencing (PMID 28457750)
- CYP2S1: single-cell sequencing (PMID 28457750)
- DAPK1: single-cell sequencing (PMID 28457750)
- DCAF4: single-cell sequencing (PMID 28457750)
- DCXR: single-cell sequencing (PMID 28457750)
- DDIT4: single-cell sequencing (PMID 28457750)
- DDIT4L: single-cell sequencing (PMID 28457750)
- DDX47: single-cell sequencing (PMID 28457750)
- DFFA: single-cell sequencing (PMID 28457750)
- DGLUCY: reported as C14orf159; single-cell sequencing (PMID 28457750)
- DHTKD1: single-cell sequencing (PMID 28457750)
- DHX33: single-cell sequencing (PMID 28457750)
- DLG3: single-cell sequencing (PMID 28457750)
- DLGAP1-AS2: single-cell sequencing (PMID 28457750)
- DMD: single-cell sequencing (PMID 28457750)
- DOCK11 (dedicator of cytokinesis 11): single-cell sequencing (PMID 28457750)
- DOCK6: single-cell sequencing (PMID 28457750)
- DPAGT1: single-cell sequencing (PMID 28457750)
- DPPA4: single-cell sequencing (PMID 28457750)
- DPPA5: single-cell sequencing (PMID 28457750)
- DPYSL2: single-cell sequencing (PMID 28457750)
- DSP: single-cell sequencing (PMID 28457750)
- DSTNP2: single-cell sequencing (PMID 28457750)
- ECE1: single-cell sequencing (PMID 28457750)
- EEF1A1: single-cell sequencing (PMID 28457750)
- EEF1G: single-cell sequencing (PMID 28457750)
- EEF2: single-cell sequencing (PMID 28457750)
- EFEMP1: single-cell sequencing (PMID 28457750)
- EIF1AX: single-cell sequencing (PMID 28457750)
- EIF2S3: single-cell sequencing (PMID 28457750)
- EIF3F: single-cell sequencing (PMID 28457750)
- EIF3I: single-cell sequencing (PMID 28457750)
- EIF3K: single-cell sequencing (PMID 28457750)
- EIF3L: single-cell sequencing (PMID 28457750)
- EIF3M: single-cell sequencing (PMID 28457750)
- EIF4B: single-cell sequencing (PMID 28457750)
- EIF6: single-cell sequencing (PMID 28457750)
- ELF3 (E74 like ETS transcription factor 3): single-cell sequencing (PMID 28457750)
- ELK3: single-cell sequencing (PMID 28457750)
- ELOVL3: single-cell sequencing (PMID 28457750)
- ELOVL6: single-cell sequencing (PMID 28457750)
- EMG1: single-cell sequencing (PMID 28457750)
- ENC1: single-cell sequencing (PMID 28457750)
- ENO1: single-cell sequencing (PMID 28457750)
- ENO2: single-cell sequencing (PMID 28457750)
- EPB41L2 (erythrocyte membrane protein band 4.1 like 2): single-cell sequencing (PMID 28457750)
- EPHB4: single-cell sequencing (PMID 28457750)
- ERBB3: single-cell sequencing (PMID 28457750)
- ESAM: single-cell sequencing (PMID 28457750)
- ETFB: single-cell sequencing (PMID 28457750)
- ETV1 (ETS variant transcription factor 1): single-cell sequencing (PMID 28457750)
- ETV4: single-cell sequencing (PMID 28457750)
- ETV5: single-cell sequencing (PMID 28457750)
- EXOSC5: single-cell sequencing (PMID 28457750)
- EXOSC6: single-cell sequencing (PMID 28457750)
- F11R: single-cell sequencing (PMID 28457750)
- F2R: single-cell sequencing (PMID 28457750)
- F2RL1: single-cell sequencing (PMID 28457750)
- FABP3: single-cell sequencing (PMID 28457750)
- FAM124B: single-cell sequencing (PMID 28457750)
- FAM162B: single-cell sequencing (PMID 28457750)
- FAM234A (family with sequence similarity 234 member A): reported as ITFG3; single-cell sequencing (PMID 28457750)
- FBL: single-cell sequencing (PMID 28457750)
- FBLIM1: single-cell sequencing (PMID 28457750)
- FBLN1: single-cell sequencing (PMID 28457750)
- FBLN5 (fibulin 5): single-cell sequencing (PMID 28457750)
- FES: single-cell sequencing (PMID 28457750)
- FGD4: single-cell sequencing (PMID 28457750)
- FHL2: single-cell sequencing (PMID 28457750)
- FKBP11: single-cell sequencing (PMID 28457750)
- FLNA: single-cell sequencing (PMID 28457750)
- FLNB: single-cell sequencing (PMID 28457750)
- FNDC5: single-cell sequencing (PMID 28457750)
- FOXN3: single-cell sequencing (PMID 28457750)
- FRAT2: single-cell sequencing (PMID 28457750)
- FRMD6: single-cell sequencing (PMID 28457750)
- FSTL1: single-cell sequencing (PMID 28457750)
- FXYD6: single-cell sequencing (PMID 28457750)
- GABARAPL1: single-cell sequencing (PMID 28457750)
- GAS5: single-cell sequencing (PMID 28457750)
- GCNT1: single-cell sequencing (PMID 28457750)
- GDPD2: single-cell sequencing (PMID 28457750)
- GIP (gastric inhibitory polypeptide): single-cell sequencing (PMID 28457750)
- GLDC: single-cell sequencing (PMID 28457750)
- GLIPR2: single-cell sequencing (PMID 28457750)
- GLUD1: single-cell sequencing (PMID 28457750)
- GMPPA: single-cell sequencing (PMID 28457750)
- GMPPB: single-cell sequencing (PMID 28457750)
- GMPR: single-cell sequencing (PMID 28457750)
- GNL3: single-cell sequencing (PMID 28457750)
- GPAT4: reported as AGPAT6; single-cell sequencing (PMID 28457750)
- GPATCH2: single-cell sequencing (PMID 28457750)
- GPHA2: single-cell sequencing (PMID 28457750)
- GPRC5B: single-cell sequencing (PMID 28457750)
- GPRC5C: single-cell sequencing (PMID 28457750)
- GPX2: single-cell sequencing (PMID 28457750)
- GRAMD1A: single-cell sequencing (PMID 28457750)
- GRB7: single-cell sequencing (PMID 28457750)
- GRWD1 (glutamate rich WD repeat containing 1): single-cell sequencing (PMID 28457750)
- GSN: single-cell sequencing (PMID 28457750)
- GSTM4: single-cell sequencing (PMID 28457750)
- GSTP1: single-cell sequencing (PMID 28457750)
- GTF2IRD2: single-cell sequencing (PMID 28457750)
- GUCA1A: single-cell sequencing (PMID 28457750)
- HDDC3: single-cell sequencing (PMID 28457750)
- HILPDA: single-cell sequencing (PMID 28457750)
- HK1: single-cell sequencing (PMID 28457750)
- HLA-E: single-cell sequencing (PMID 28457750)
- HMGN1: single-cell sequencing (PMID 28457750)
- HNRNPA1: single-cell sequencing (PMID 28457750)
- HNRNPF: single-cell sequencing (PMID 28457750)
- HUS1: single-cell sequencing (PMID 28457750)
- IFI16: single-cell sequencing (PMID 28457750)
- IFITM1: single-cell sequencing (PMID 28457750)
- IFITM3: single-cell sequencing (PMID 28457750)
- IGFBP6 (insulin like growth factor binding protein 6): single-cell sequencing (PMID 28457750)
- IL12B: single-cell sequencing (PMID 28457750)
- IL4R: single-cell sequencing (PMID 28457750)
- IL6R: single-cell sequencing (PMID 28457750)
- IMP3: single-cell sequencing (PMID 28457750)
- IMP4: single-cell sequencing (PMID 28457750)
- INA: single-cell sequencing (PMID 28457750)
- INTS13 (integrator complex subunit 13): reported as ASUN; single-cell sequencing (PMID 28457750)
- ITM2C: single-cell sequencing (PMID 28457750)
- JADE2: single-cell sequencing (PMID 28457750)
- JUP: single-cell sequencing (PMID 28457750)
- KANK4: single-cell sequencing (PMID 28457750)
- KHDC3L (KH domain containing 3 like, subcortical maternal complex member): single-cell sequencing (PMID 28457750)
- KIAA1191: single-cell sequencing (PMID 28457750)
- KIT: single-cell sequencing (PMID 28457750)
- KLF4: single-cell sequencing (PMID 28457750)
- KLHL18: single-cell sequencing (PMID 28457750)
- KLRG2: single-cell sequencing (PMID 28457750)
- L1TD1 (LINE1 type transposase domain containing 1): single-cell sequencing (PMID 28457750)
- LAPTM4A (lysosomal protein transmembrane 4 alpha): single-cell sequencing (PMID 28457750)
- LAPTM4B: single-cell sequencing (PMID 28457750)
- LASP1: single-cell sequencing (PMID 28457750)
- LCP1: single-cell sequencing (PMID 28457750)
- LDHA (lactate dehydrogenase A): single-cell sequencing (PMID 28457750)
- LDHB: single-cell sequencing (PMID 28457750)
- LDLRAP1: single-cell sequencing (PMID 28457750)
- LDOC1 (LDOC1 regulator of NFKB signaling): single-cell sequencing (PMID 28457750)
- LGALS1: single-cell sequencing (PMID 28457750)
- LHFPL6: reported as LHFP; single-cell sequencing (PMID 28457750)
- LIN28A: single-cell sequencing (PMID 28457750)
- LINC01160: single-cell sequencing (PMID 28457750)
- LINC01356: single-cell sequencing (PMID 28457750)
- LITAF: single-cell sequencing (PMID 28457750)
- LMO4: single-cell sequencing (PMID 28457750)
- LOC101928103: single-cell sequencing (PMID 28457750)
- LOC102723968: single-cell sequencing (PMID 28457750)
- LPAR2: single-cell sequencing (PMID 28457750)
- LPCAT1: single-cell sequencing (PMID 28457750)
- LPCAT4: single-cell sequencing (PMID 28457750)
- LPIN1: single-cell sequencing (PMID 28457750)
- LY6E: single-cell sequencing (PMID 28457750)
- MACROH2A2: reported as H2AFY2; single-cell sequencing (PMID 28457750)
- MAGED1: single-cell sequencing (PMID 28457750)
- MAP3K7: single-cell sequencing (PMID 28457750)
- MAP4K1: single-cell sequencing (PMID 28457750)
- MARCKSL1: single-cell sequencing (PMID 28457750)
- MAVS: single-cell sequencing (PMID 28457750)
- MBP: single-cell sequencing (PMID 28457750)
- MCL1: single-cell sequencing (PMID 28457750)
- MCTS1: single-cell sequencing (PMID 28457750)
- MDH1: single-cell sequencing (PMID 28457750)
- MEG3: single-cell sequencing (PMID 28457750)
- METTL9: single-cell sequencing (PMID 28457750)
- MGAT5: single-cell sequencing (PMID 28457750)
- MGST3: single-cell sequencing (PMID 28457750)
- MINDY2: reported as FAM63B; single-cell sequencing (PMID 28457750)
- MKRN1: single-cell sequencing (PMID 28457750)
- MLEC: single-cell sequencing (PMID 28457750)
- MMP2: single-cell sequencing (PMID 28457750)
- MRPL11: single-cell sequencing (PMID 28457750)
- MRPL15: single-cell sequencing (PMID 28457750)
- MRPL17: single-cell sequencing (PMID 28457750)
- MRPL34: single-cell sequencing (PMID 28457750)
- MRPL49: single-cell sequencing (PMID 28457750)
- MRPL57: single-cell sequencing (PMID 28457750)
- MRPL9 (mitochondrial ribosomal protein L9): single-cell sequencing (PMID 28457750)
- MRPS18B: single-cell sequencing (PMID 28457750)
- MRPS2: single-cell sequencing (PMID 28457750)
- MRPS7: single-cell sequencing (PMID 28457750)
- MRS2: single-cell sequencing (PMID 28457750)
- MSC (musculin): single-cell sequencing (PMID 28457750)
- MTFP1: single-cell sequencing (PMID 28457750)
- MTHFD1: single-cell sequencing (PMID 28457750)
- MYADM: single-cell sequencing (PMID 28457750)
- MYBL2: single-cell sequencing (PMID 28457750)
- MYCL: single-cell sequencing (PMID 28457750)
- MYCN: single-cell sequencing (PMID 28457750)
- MYL6: single-cell sequencing (PMID 28457750)
- MYL9: single-cell sequencing (PMID 28457750)
- MYO10: single-cell sequencing (PMID 28457750)
- MYO1C: single-cell sequencing (PMID 28457750)
- NAGA (alpha-N-acetylgalactosaminidase): single-cell sequencing (PMID 28457750)
- NANOG: single-cell sequencing (PMID 28457750)
- NANOS3: single-cell sequencing (PMID 28457750)
- NBAS: single-cell sequencing (PMID 28457750)
- NCBP2AS2: reported as NCBP2-AS2; single-cell sequencing (PMID 28457750)
- NDUFA9: single-cell sequencing (PMID 28457750)
- NDUFAB1: single-cell sequencing (PMID 28457750)
- NDUFS5: single-cell sequencing (PMID 28457750)
- NDUFV1-DT: reported as C11orf72; single-cell sequencing (PMID 28457750)
- NEU1: single-cell sequencing (PMID 28457750)
- NFE2L3: single-cell sequencing (PMID 28457750)
- NFKBIB: single-cell sequencing (PMID 28457750)
- NHP2: single-cell sequencing (PMID 28457750)
- NIP7: single-cell sequencing (PMID 28457750)
- NKAIN4: single-cell sequencing (PMID 28457750)
- NLE1: single-cell sequencing (PMID 28457750)
- NMRAL1: single-cell sequencing (PMID 28457750)
- NOL6: single-cell sequencing (PMID 28457750)
